# solute:proton symporter activity (GO:0015295)

Organism: Mus musculus
Source: miEAA, GO Annotations indirect mature

microRNAs (28):
mmu-miR-1193-5p, mmu-miR-124-3p, mmu-miR-132-3p, mmu-miR-15a-5p, mmu-miR-1839-5p, mmu-miR-1967, mmu-miR-212-3p, mmu-miR-223-3p, mmu-miR-298-5p, mmu-miR-3073a-3p, mmu-miR-30a-5p, mmu-miR-30b-5p, mmu-miR-30c-5p, mmu-miR-30d-5p, mmu-miR-30e-5p, mmu-miR-329-3p, mmu-miR-362-3p, mmu-miR-379-5p, mmu-miR-384-5p, mmu-miR-466f-3p, mmu-miR-466i-3p, mmu-miR-467f, mmu-miR-582-5p, mmu-miR-654-3p, mmu-miR-669f-3p,
mmu-miR-709, mmu-miR-804, mmu-miR-9-5p
